GO term: flavin adenine dinucleotide binding
Species: Macaca mulatta
Database: Gene Ontology annotations
Description: Binding to FAD, flavin-adenine dinucleotide, the coenzyme or the prosthetic group of various flavoprotein oxidoreductase enzymes, in either the oxidized form, FAD, or the reduced form, FADH2.
Identifier: GO:0050660
Synonyms: FAD or FADH2 binding; flavine-adenine dinucleotide binding
Parent terms: is a nucleotide binding; is a anion binding
Child terms with annotated genes: FAD binding (42)
Aspect: molecular function
Evidence codes: IBA biological aspect of ancestor; IEA electronic annotation

Genes annotated directly (1):
- HACL2 (2-hydroxyacyl-CoA lyase 2): enables, IBA

Genes annotated directly: enables, IEA (39):
ACAD10, ACAD11, ACAD8, ACAD9, ACADL, ACADM, ACADS, ACADSB, ACADVL, AGPS, AOX1, AOX2, AOX4, BCAP29, CHDH, COQ6, CYBB, D2HGDH, DHCR24, DUS1L, DUS2, DUS3L, DUS4L, FMO1, FMO2,
FMO3, FMO4, FMO5, IVD, KDM1B, KMO, MTHFR, MTO1, PIPOX, SDHA, SQLE, TXNRD1, TXNRD2, XDH

Genes annotated directly: enables, IBA; IEA (14):
- TXNRD3 (thioredoxin reductase 3)
- NOS3 (nitric oxide synthase 3)
- ETFA (electron transfer flavoprotein subunit alpha)
- ACOX2 (acyl-CoA oxidase 2)
- GCDH (glutaryl-CoA dehydrogenase)
- DLD (dihydrolipoamide dehydrogenase)
- NOS2 (nitric oxide synthase 2)
- AIFM2 (AIF family member 2)
- GSR (glutathione-disulfide reductase)
- GFER (growth factor, augmenter of liver regeneration)
- FOXRED2 (FAD dependent oxidoreductase domain containing 2)
- POR (cytochrome p450 oxidoreductase)
- MTRR (5-methyltetrahydrofolate-homocysteine methyltransferase reductase)
- ACOX3 (acyl-CoA oxidase 3, pristanoyl)

Genes annotated directly: enables, IEA; IBA (5):
ACOX1, KDM1A, LDHD, NDOR1, NOS1

Further genes annotated to more specific terms (22):
- SQOR (sulfide quinone oxidoreductase)
- MICAL1 (microtubule associated monooxygenase, calponin and LIM domain containing 1)
- NQO2 (N-ribosyldihydronicotinamide:quinone dehydrogenase 2)
- QSOX1 (quiescin sulfhydryl oxidase 1)
- STEAP4 (STEAP4 metalloreductase)
- CYB5R1 (cytochrome b5 reductase 1)
- STEAP3 (STEAP3 metalloreductase)
- MICAL2 (microtubule associated monooxygenase, calponin and LIM domain containing 2)
- PCYOX1 (prenylcysteine oxidase 1)
- CRY2 (cryptochrome circadian regulator 2)
- MICAL3 (microtubule associated monooxygenase, calponin and LIM domain containing 3)
- CYB5R2 (cytochrome b5 reductase 2)
- CRY1 (cryptochrome circadian regulator 1)
- AIFM1 (apoptosis inducing factor mitochondria associated 1)
- PRODH2 (proline dehydrogenase 2)
- ERO1A (endoplasmic reticulum oxidoreductase 1 alpha)
- CYB5R3 (cytochrome b5 reductase 3)
- MMACHC (metabolism of cobalamin associated C)
- DUOX1 (dual oxidase 1)
- DAO (D-amino acid oxidase)
- ERO1B (endoplasmic reticulum oxidoreductase 1 beta)
- DDO (D-aspartate oxidase)
